ascospore formation
Aspergillus nidulans FGSC A4, Gene Ontology annotations

The process in which cells that are products of meiosis acquire the specialized features of ascospores. Ascospores are generally found in clusters of four or eight spores within a single mother cell, the ascus, and are characteristic of the ascomycete fungi (phylum Ascomycota).

Identifier: GO:0030437
Synonyms: ascospore biosynthesis
Parent terms: is a reproductive process in single-celled organism; is a sexual sporulation resulting in formation of a cellular spore; is a cell development; is a meiotic cell cycle process
Child terms with annotated genes: ascospore-type prospore assembly (5); ascospore wall biogenesis (7)
Aspect: biological process
Evidence codes: IEA electronic annotation; IGI genetic interaction; IMP mutant phenotype

Genes annotated directly (13):
- ANIA_01267 (protein hmbB): acts upstream of or within, IMP PMID:25156107
- tcsA: involved in, IMP PMID:10905426
- mpkB (mitogen-activated serine/threonine-protein kinase mpkB): acts upstream of or within, IMP PMID:21717328
- bimG: involved in, IEA
- MAT2 (protein MAT2): acts upstream of or within, IGI with AspGD:ASPL0000034409 PMID:17669651; IMP PMID:17669651
- ANIA_00556 (MRX complex nuclease subunit): involved in, IEA
- MAT1 (protein MAT1): acts upstream of or within, IGI with AspGD:ASPL0000076781 PMID:17669651; IMP PMID:17669651
- grrA: acts upstream of or within, IMP PMID:16824096
- tubB: acts upstream of or within, IMP PMID:1936991; IMP PMID:8336695
- rsmA (protein rsmA): acts upstream of or within, IMP PMID:23154967
- sur2 (sphingosine hydroxylase): acts upstream of or within, IMP PMID:17409079
- laeA (protein laeA): acts upstream of or within, IMP PMID:20935144; IMP PMID:21152013
- ANIA_01848 (protein nosA): acts upstream of or within, IMP PMID:16780567

Further genes annotated to more specific terms (12):
sar1, ANIA_04248, ANIA_03148, ANIA_03594, ANIA_04636, ANIA_00673, ANIA_04997, ANIA_02706, ANIA_02224, ANIA_05656, ANIA_02707, acnA
